U12 intron containing genes
Homo sapiens, Enrichr library Enrichr Users Contributed Lists 2020

Set type: gene lists contributed by users
Resource: https://maayanlab.cloud/Enrichr

Genes (389):
ACTL6A, ACTL6B, ACTR10, AHCTF1, ALG12, ALG3, ALG6, ALG8, AOX1, AP1M1, AP1M2, AP2A1, AP2A2, AP4E1, AP4S1, ARMC9, ARPC5, ARPC5L, ASCC2, ATG3, ATG9A, ATG9B, ATP6V1A, ATXN10, BAZ1B,
BRAF, BRCC3, BRF1, BRMS1, BRMS1L, BTAF1, CACNA1A, CACNA1B, CACNA1C, CACNA1D, CACNA1E, CACNA1G, CACNA1H, CACNA1I, CACNA1S, CACNA2D1, CACNA2D2, CACNA2D3, CACNA2D4, CAPN1, CAPN11, CAPN13, CAPN2, CAPN9, CAPNS1,
CATSPER2, CCDC28A, CCDC28B, CCDC43, CCNT1, CCNT2, CDK5, CEP164, CGRRF1, CHD1L, CHD3, CHD4, CHD5, CHST5, CHST6, CLCN6, CLCN7, CNIH4, COX7A2, COX7A2P2, CRTC2, CRYZL1, CTAG1A, CTAG1B, CTNNBL1,
CUEDC1, CUL1, CUL2, CUL4A, CUL4B, CYBA, DAP3, DCP2, DCTN3, DCTN6, DDB1, DDX18, DDX54, DERL1, DERL2, DIAPH1, DIAPH2, DIAPH3, DISC1, DMC1, DOCK1, DOCK2, DOCK3, DOCK4, DOCK5,
DRAP1, DRG2, DYNC1LI1, DYNC1LI2, E2F1, E2F2, E2F3, E2F5, E2F6, EED, ELOF1, EML1, EML2, EML4, ERCC5, EXO1, EXOSC1, EXOSC2, EXOSC5, EXOSC9, FCHO1, FCHO2, FKBP3, GAK, GARNL3,
GBE1, GBP1, GBP2, GBP3, GBP5, GMFB, GOLGA7, GOSR1, GPAA1, GTF2H3, HAL, HECTD2, HIP1, HIP1R, HMBS, HPS1, HSBP1, IFT122, IFT74, IFT80, IFT88, IK, INSIG1, INSIG2, IPO11,
IPO4, IPO9, KCMF1, KIAA1328, KIF6, KIFAP3, KRTCAP2, LAGE3, LLGL1, LLGL2, LMBR1, LMBR1L, LSG1, LSM5, LSM8, LZTR1, MAEA, MAPK1, MAPK10, MAPK11, MAPK12, MAPK13, MAPK14, MAPK8, MAPK9,
MATN1, MATN2, MATN3, MATN4, MBTPS2, MCTS1, MLXIP, MLXIPL, MORC3, MORC4, MSH3, MTBP, MYCBP, MYH10, MYH11, MYH14, MYH9, MYO10, MYO1E, MYO1F, MYO7A, MYO7B, NAPG, NCBP1, NCBP2,
NCBP2L, NEDD1, NLK, NOL11, NOL8, NUP107, NUP155, NUP160, NUP205, NUP210, NUP210L, OCA2, OCRL, OXCT1, PARP1, PAXIP1, PCTP, PCYT2, PDCD11, PDE4D, PDE6D, PDPK1, PDPK2P, PEX16, PFDN5,
PHC1, PHYH, PIGB, PIGN, PLCB1, PLCB2, PLCB3, PLCB4, PLCD1, PLCD3, POLA2, POLE2, POLR2E, POLR2K, POLR3C, POLR3H, PPIL4, PPME1, PPP2R2A, PPP2R2B, PPP2R2C, PPP2R2D, PPP5C, PRIM1, PROX1,
PSMA1, PSMC4, PTEN, PTPRA, RAB6A, RAB6B, RAB6C, RAB6D, RABGGTA, RABL2A, RABL2B, RAF1, RAPGEF1, RAPGEF3, RAPGEF4, RAPGEF5, RAPGEFL1, RASGRP1, RASGRP2, RASGRP3, RCL1, RECQL5, RFC5, RFX5, RINT1,
RNF121, RNF123, RNPC3, RPL4, RPP30, SBNO1, SCN10A, SCN11A, SCN3A, SCN4A, SCN5A, SCN7A, SCN8A, SFI1, SGIP1, SLC12A4, SLC12A5, SLC12A6, SLC12A7, SLC25A14, SLC25A30, SLC30A5, SLC35E3, SLC44A2, SLC44A4,
SLC44A5, SLC9A6, SLC9A7, SLC9A8, SLC9A9, SMAP1, SMS, SMYD2, SMYD3, SNX15, SPAG16, SPAG17, SPCS2, SPCS3, SPO11, SRI, SRP68, SRP72, SRPK1, SRPK2, SSR2, SSR3, SSU72, STK11, STX6,
STX8, STXBP5L, SYT16, TAF2, TBCE, TCEA1, TCEA2, TCP1, THOC2, TM2D1, TMEM107, TMEM33, TMEM41B, TMEM44, TMEM80, TMEM87A, TMEM87B, TNPO1, TNPO2, TRAIP, TRIT1, TSPAN13, TSPAN31, TSPYL2, TTC23,
TUSC3, UBE2H, UBL5, USP10, USP14, USP2, USP21, VAC14, VASH1, VBP1, VPS11, VPS25, VPS35, VPS52, WDFY1, WDFY2, WDR27, WDR41, XDH, XPO4, XPO5, XPO7, XRCC5, ZC3H6, ZC3H8,
ZC3HC1, ZCCHC8, ZDHHC1, ZDHHC11, ZDHHC11B, ZDHHC13, ZDHHC14, ZDHHC16, ZDHHC17, ZDHHC19, ZDHHC5, ZDHHC8, ZDHHC9, ZNF207
